Organism: Homo sapiens
Source: miEAA, miRTarBase mature

microRNAs (3):
- hsa-miR-155-5p
- hsa-miR-193a-3p
- hsa-miR-335-5p

microRNA set: TAPT1
